Organism: Mus musculus
Source: Mouse Genome Informatics, Mammalian Phenotype annotations of single-gene genotypes

Genes whose perturbation gives this phenotype (10):
- Plp2 (proteolipid protein 2): Plp2<tm1Dva>/Y PMID:26512060
- Yif1b (Yip1 interacting factor homolog B (S. cerevisiae)): Yif1b<tm1.2Ics>/Yif1b<tm1.2Ics> PMID:26077767
- Pfn4 (profilin family, member 4): Pfn4<em1Hsc>/Pfn4<em1Hsc> PMID:35950913; Pfn4<em2Hsc>/Pfn4<em2Hsc> PMID:35950913
- Vps13b (vacuolar protein sorting 13B): Vps13b<tm1.2Ics>/Vps13b<tm1.2Ics> PMID:31218450
- Arcn1 (archain 1): Arcn1<nur17>/Arcn1<nur17> PMID:20502676
- Pfn3 (profilin 3): Pfn3<em1Hsc>/Pfn3<em1Hsc> PMID:34869336; Pfn3<em2Hsc>/Pfn3<em2Hsc> PMID:34869336; Pfn3<em3Hsc>/Pfn3<em3Hsc> PMID:34869336
- Ap5z1 (adaptor-related protein complex 5, zeta 1 subunit): Ap5z1<tm1(KOMP)Wtsi>/Ap5z1<tm1(KOMP)Wtsi> PMID:30930081
- Rab29 (RAB29, member RAS oncogene family): Rab29<tm1b(EUCOMM)Wtsi>/Rab29<tm1b(EUCOMM)Wtsi> PMID:32375042
- Golga2 (golgin A2): Golga2<tm1.2Baos>/Golga2<tm1.2Baos> PMID:28028212
- Lrrk2 (leucine-rich repeat kinase 2): Lrrk2<tm1.1Shn>/Lrrk2<tm1.1Shn> PMID:32375042; Lrrk2<tm1.1Cai>/Lrrk2<tm1.1Cai> PMID:32375042

Phenotype: abnormal Golgi vesicle transport
any anomaly in the directed movement of substances into, out of or within the Golgi apparatus, mediated by vesicles
Identifier: MP:0030949
Parent terms: is a abnormal vesicle-mediated transport
